Organism: Homo sapiens
Source: Harmonizome dataset NURSA Protein Complexes
Set type: protein complex
Association: protein-protein complex associations by identification of protein in complex recovered using IP-MS
Measurement: protein complex by immuno-precipitation followed by mass spectrometry

Genes (52):
- ASAP1 (ArfGAP with SH3 domain, ankyrin repeat and PH domain 1)
- CCDC6 (coiled-coil domain containing 6)
- CENPE (centromere protein E)
- CSTA (cystatin A)
- CT45A6 (cancer/testis antigen family 45 member A6)
- CYFIP1 (cytoplasmic FMR1 interacting protein 1)
- DDX39A (DExD-box helicase 39A)
- EIPR1 (EARP complex and GARP complex interacting protein 1)
- ELOC (elongin C)
- ESR1 (estrogen receptor 1)
- FASN (fatty acid synthase)
- FLNA (filamin A)
- FLNB (filamin B)
- GAPDH (glyceraldehyde-3-phosphate dehydrogenase)
- GCN1 (GCN1 activator of EIF2AK4)
- GTF2I (general transcription factor IIi)
- HNRNPU (heterogeneous nuclear ribonucleoprotein U)
- HRNR (hornerin)
- HSP90AA1 (heat shock protein 90 alpha family class A member 1)
- HSPA1B (heat shock protein family A (Hsp70) member 1B)
- HSPA1L (heat shock protein family A (Hsp70) member 1 like)
- HSPA2 (heat shock protein family A (Hsp70) member 2)
- HSPA6 (heat shock protein family A (Hsp70) member 6)
- HSPA8 (heat shock protein family A (Hsp70) member 8)
- NUMA1 (nuclear mitotic apparatus protein 1)
- PARP1 (poly(ADP-ribose) polymerase 1)
- PPP4C (protein phosphatase 4 catalytic subunit)
- PPP4R2 (protein phosphatase 4 regulatory subunit 2)
- PPP4R3A (protein phosphatase 4 regulatory subunit 3A)
- PPP4R3B (protein phosphatase 4 regulatory subunit 3B)
- PRPF19 (pre-mRNA processing factor 19)
- RIF1 (replication timing regulatory factor 1)
- RTCB (RNA 2',3'-cyclic phosphate and 5'-OH ligase)
- RUVBL1 (RuvB like AAA ATPase 1)
- SLTM (SAFB like transcription modulator)
- SQSTM1 (sequestosome 1)
- TAF6 (TATA-box binding protein associated factor 6)
- TARDBP (TAR DNA binding protein)
- TBC1D4 (TBC1 domain family member 4)
- TNIP1 (TNFAIP3 interacting protein 1)
- TOP2B (DNA topoisomerase II beta)
- TRIM21 (tripartite motif containing 21)
- TRIM33 (tripartite motif containing 33)
- TUBA1C (tubulin alpha 1c)
- TUBA3E (tubulin alpha 3e)
- TUBA4A (tubulin alpha 4a)
- TUBB (tubulin beta class I)
- TUBB2A (tubulin beta 2A class IIa)
- TUBB4B (tubulin beta 4B class IVb)
- TUBB7P (tubulin beta 7 pseudogene)
- UBA52 (ubiquitin A-52 residue ribosomal protein fusion product 1)
- YEATS4 (YEATS domain containing 4)

Gene list: BL2051 (ESR1)
